Structure: ABplpaaaa
Species: Caenorhabditis elegans
Database: Alliance of Genome Resources curated wild-type expression
Description: embryonic cell
Identifier: WBbt:0006099
Parent terms: is a embryonic cell

Genes expressed here (5):
- egl-18 (Putative transcription factor egl-18): (Nematoda Life Stage, in situ reporter) PMID:11532911
- elt-6 (Transcription factor elt-6): (Nematoda Life Stage, in situ reporter) PMID:11532911
- hlh-2 (Helix-loop-helix protein hlh-2): (Nematoda Life Stage, immunohistochemistry) PMID:9187144
- pes-1 (Forkhead box protein pes-1): (Nematoda Life Stage, in situ reporter) PMID:8162851
- ten-1 (EGF-like domain-containing protein;Teneurin-1;Tox-GHH domain-containing protein): (Nematoda Life Stage, in situ reporter) PMID:15936327
